Organism: Homo sapiens
Source: MSigDB 2026.2.Hs, GO biological process

Members (146):
GFI1 ERLIN2 ASAH1 MVK HSD3B2 POR AQP8 HSD17B8 SC5D MIR33A NSDHL NR5A1 ACLY PRKAG2 CYP11B2 DKK3 HSD17B11 SNAI2 BMP2 CLCN2 MIR182 H6PD SRD5A1 HSD17B6 MSMO1
EGR1 CGA AKR1C3 HSD3B1 DAB2 IGFBP7 MC2R SNAI1 LHB FDFT1 CYP24A1 PRKACA TNF FDPS DHRS11 STARD4 HSD3B7 CYP11B1 CYP2R1 ERLIN1 NR1D1 PRKAA1 MIR342 INSIG2 CH25H
FSHB PROX1 NR5A2 MIR96 GPR146 MVD INSIG1 TSPO G6PD QKI CACNA1H DHCR7 REST MIR30C1 SCP2 SDR42E2 GNAI1 CYP51A1 CYP21A2 CHLSN MAPK1 APOE ACAA2 FGFR4 BMP6
MARCHF6 DHCR24 PLPP6 HSD17B12 BGLAP CYP7A1 CYP3A4 HSD17B1 SRD5A3 HMGCR LSS PAQR3 NR0B1 RDH8 WNT4 KPNB1 NR1H4 PRLR POMC SERPINA6 CYP27B1 FGF1 TM7SF2 NPC1L1 AKR1B15
IDI1 LBR MBTPS1 SEC14L2 MIR98 SRD5A2 FGF19 DGKQ MBTPS2 HMGCS1 CYP17A1 EBP MIR185 FDXR ABCG1 GPRC6A SQLE LPCAT3 CES1 HSD17B2 DKKL1 SDR42E1 MED1 HSD17B7 FANCD2OS
CYP27A1 AKR1B1 BMP5 SREBF2 SCAP MIR548P SREBF1 SIRT1 ARV1 HSD17B3 GGCX IFNG FAXDC2 ADM CREB1 NFKB1 STAR CYP19A1 CYP11A1 ABCG4 PMVK

Gene set: GOBP_STEROID_BIOSYNTHETIC_PROCESS
steroid biosynthetic process
Exact source: GO:0006694
